Smarcc1
Mus musculus, miEAA, miRTarBase mature

microRNAs (4):
mmu-miR-129-5p mmu-miR-758-3p mmu-miR-690 mmu-miR-546
